Organism: Canis lupus familiaris
Source: Gene Ontology annotations
Aspect: biological process
Evidence codes: IEA electronic annotation

Genes annotated directly (2):
- QNG1 (Q-nucleotide N-glycosylase 1): involved in, IEA
- DNPH1 (2'-deoxynucleoside 5'-phosphate N-hydrolase 1): involved in, IEA

Further genes annotated to more specific terms (5):
- A0A8I3NBQ2
- ADK (adenosine kinase)
- HPRT1 (hypoxanthine phosphoribosyltransferase 1)
- PGM2 (phosphoglucomutase 2)
- PRTFDC1 (phosphoribosyl transferase domain containing 1)

GO term: nucleoside salvage
Any process which produces a nucleotide, a nucleobase linked to either beta-D-ribofuranose (ribonucleoside) or 2-deoxy-beta-D-ribofuranose (a deoxyribonucleotide), from derivatives of it without de novo synthesis.
Identifier: GO:0043174
Parent terms: is a nucleoside biosynthetic process; is a metabolic compound salvage
Child terms with annotated genes: purine ribonucleoside salvage (5)
